Organism: Homo sapiens
Source: Human Phenotype Ontology gene annotations

Genes with this phenotype in their diseases (8):
- CD19 (CD19 molecule): immunodeficiency, common variable, 2 (OMIM:240500, 4/4)
- CR2 (complement C3d receptor 2): immunodeficiency, common variable, 2 (OMIM:240500, 4/4)
- ICOS (inducible T cell costimulator): immunodeficiency, common variable, 2 (OMIM:240500, 4/4)
- PTCRA (pre T cell antigen receptor alpha): immunodeficiency 126, susceptibility to (OMIM:620931, 1/1)
- RNF31 (ring finger protein 31): immunodeficiency 115 with autoinflammation (OMIM:620632, 2/2)
- SASH3 (SAM and SH3 domain containing 3): immunodeficiency 102 (OMIM:301082, 1/1)
- TNFRSF13B (TNF receptor superfamily member 13B): immunodeficiency, common variable, 2 (OMIM:240500, 4/4)
- TNFRSF13C (TNF receptor superfamily member 13C): immunodeficiency, common variable, 2 (OMIM:240500, 4/4)

Phenotype: Partial absence of specific antibody response to unconjugated pneumococcus polysaccharide
A reduced ability to synthesize postvaccination antibodies against a pneumococcus antigen, as measured by antibody titer determination following vaccination.
Identifier: HP:0410301
Parent terms: is a Decreased specific antibody response to unconjugated polysaccharide vaccine
